Disease: Finnish type amyloidosis
Species: Xenopus tropicalis
Database: Alliance of Genome Resources disease annotations
Description: An amyloidosis that is characterized by abnormal deposits of amyloid protein that mainly affect the eyes, nerves and skin and has material basis in mutations in the gelsolin gene (GSN), and has symptom corneal lattice dystrophy, has symptom bilateral facial paralysis, has symptom cutis laxa.
Identifier: DOID:0050637
Synonyms: AGel amyloidosis; amyloid cranial neuropathy with lattice corneal dystrophy; amyloidosis 5; amyloidosis due to mutant gelsolin; amyloidosis V; cerebral amyloid angiopathy, GSN-related
Parent terms: is a primary cutaneous amyloidosis; is a lattice corneal dystrophy
Evidence codes: IEA electronic annotation

Associated genes (1):
- gsn (gelsolin): implicated via orthology, IEA based on GSN (Hsa)
